# oocyte of preantral follicle

Organism: Mus musculus
Source: Alliance of Genome Resources curated wild-type expression
Aspect: anatomical structure

Genes expressed here (7):
- Foxg1 (forkhead box G1): (TS28, immunohistochemistry) PMID:37536505
- Gdf9 (growth differentiation factor 9): (TS28, immunohistochemistry) PMID:19505950
- Kpna1 (karyopherin subunit alpha 1): (TS28, immunohistochemistry) PMID:26399853
- Kpna2 (karyopherin subunit alpha 2): (TS28, immunohistochemistry) PMID:26399853
- Kpna6 (karyopherin subunit alpha 6): (TS28, immunohistochemistry) PMID:26399853
- Spag1 (sperm associated antigen 1): (TS28, immunohistochemistry) PMID:27053660
- Tgfbr3 (transforming growth factor, beta receptor III): (TS28, immunohistochemistry) PMID:18236212

Identifier: EMAPA:38196
Parent terms: is a oocyte of secondary follicle; part of ovary preantral follicle
